Organism: Mus musculus
Source: Alliance of Genome Resources curated wild-type expression (part 11 of 17)
Aspect: anatomical structure
Further genes annotated only to more specific terms: 3832

Genes expressed here, continued:
- Gnpda2 (glucosamine-6-phosphate deaminase 2): (TS28, knock-in reporter) PMID:24194600
- Pax5: (TS28, RNA in situ) PMID:24952961; (TS19, RNA in situ) PMID:24952961; 3 more
- Ppm1m: (TS28, northern) PMID:14654243
- Tbc1d4: (TS28, northern) PMID:11829485; (TS28, knock-in reporter) PMID:24194600
- Rtl6: (TS22, RT-PCR) PMID:36162816; (TS22, RT-PCR) PMID:15716091; 4 more
- Cdon: (TS26, RNA in situ) PMID:24952961; (TS24, RNA in situ) PMID:24952961; 3 more
- Mir7-1: (TS21, northern) PMID:29887379; (TS27, northern) PMID:29887379; 3 more
- Cfh: (TS24, RNA in situ) PMID:15582152; (TS22, RNA in situ) PMID:15582152
- Rab40c (Rab40C, member RAS oncogene family): (TS28, knock-in reporter) PMID:24194600
- Tert: (TS27, RNase protection) PMID:9582020; (TS28, RT-PCR) PMID:9724727; 1 more
- Apex1 (apurinic/apyrimidinic endonuclease 1): (TS28, RNA in situ) PMID:7656403; (TS23, RNA in situ) PMID:21267068
- Slc9a1: (TS28, western) PMID:12063300; (TS27, western) PMID:12063300; 3 more
- Gm44934: (TS28, RT-PCR) PMID:34861058
- Mras (muscle and microspikes RAS): (TS28, western) PMID:16980617; (TS28, western) PMID:19800879; 1 more
- Isl1: (TS26, RNA in situ) PMID:24952961; (TS19, RNA in situ) PMID:24952961; 6 more
- E2f7: (TS24, RNA in situ) PMID:24952961; (TS26, RNA in situ) PMID:24952961; 3 more
- Exosc5: (TS28, RT-PCR) PMID:37940010
- Sema4f: (TS23, northern) PMID:21945643; (TS28, northern) PMID:21945643; 7 more
- C030037D09Rik: (TS28, RT-PCR) PMID:29716997
- Krit1: (TS26, RNA in situ) PMID:12204286; (TS28, RNA in situ) PMID:16455310; 1 more
- Nudt16: (TS28, western) PMID:21070968; (TS28, northern) PMID:21070968; 1 more
- Pkp4: (TS28, knock-in reporter) PMID:24194600
- Gad1: (TS23, western) PMID:7935469; (TS17, western) PMID:7935469; 42 more
- Otub1: (TS28, knock-in reporter) PMID:24194600; (TS28, western) PMID:34793600
- Kctd15: (TS28, knock-in reporter) PMID:24194600
- Dpysl2 (dihydropyrimidinase-like 2): (TS28, northern) PMID:9555025; (TS28, western) PMID:19652227; 6 more
- Pdzd8: (TS28, knock-in reporter) PMID:24194600
- Rcor2: (TS24, RNA in situ) PMID:24952961; (TS17, RNA in situ) PMID:11578870; 10 more
- Pten: (TS26, RNA in situ) PMID:24952961; (TS28, northern) PMID:9799734; 13 more
- Egln3 (egl-9 family hypoxia-inducible factor 3): (TS26, RT-PCR) PMID:20926767; (TS28, RT-PCR) PMID:31202927
- Gfra3: (TS19, RNA in situ) PMID:24952961; (TS21, RNA in situ) PMID:24952961; 2 more
- Chmp4b: (TS20, western) PMID:25698751; (TS27, western) PMID:25698751; 3 more
- Abhd4: (TS21, RNA in situ) PMID:24952961; (TS28, RNA in situ) PMID:24952961; 3 more
- Dvl3: (TS26, RNA in situ) PMID:24952961; (TS17, RNA in situ) PMID:8922524; 9 more
- Adam5: (TS27, RT-PCR) PMID:16033648; (TS21, RT-PCR) PMID:16033648
- Zhx3: (TS24, RNA in situ) PMID:24952961; (TS26, RNA in situ) PMID:24952961; 3 more
- Relb: (TS22, northern) PMID:10077625
- C2cd2 (C2 calcium-dependent domain containing 2): (TS17, RNA in situ) PMID:12466854; (TS28, RT-PCR) PMID:12466854
- Adcy7: (TS28, knock-in reporter); (TS28, RT-PCR)
- Tgfb1: (TS22, RT-PCR) PMID:35159350; (TS20, RT-PCR) PMID:35159350; 27 more
- Tnc: (TS25, western) PMID:2479585; (TS20, RT-PCR) PMID:19998061; 17 more
- Creb3l3: (TS28, northern) PMID:16469704
- Pcdhga6: (TS25, RT-PCR) PMID:19956686
- Exosc1: (TS28, RT-PCR); (TS28, RT-PCR) PMID:37940010
- Crx: (TS24, RNA in situ) PMID:24952961; (TS21, RNA in situ) PMID:24952961; 3 more
- C920021L13Rik: (TS28, RT-PCR) PMID:29716997
- Rp2: (TS28, northern) PMID:9697692
- Coa5: (TS23, RNA in situ) PMID:21267068
- Fbxl22 (F-box and leucine-rich repeat protein 22): (TS23, RNA in situ) PMID:21267068; (TS28, knock-in reporter) PMID:24194600
- Zfp449: (TS28, RT-PCR) PMID:25546433
- Cfap144: (TS28, RT-PCR) PMID:30279523
- Syt1 (synaptotagmin I): (TS24, RT-PCR) PMID:24658003; (TS24, RT-PCR) PMID:16923961; 19 more
- Trpm5: (TS27, RT-PCR) PMID:10915772
- 2810030D12Rik: (TS28, RT-PCR) PMID:29716997
- Suv39h1: (TS22, RNA in situ) PMID:21122108; (TS28, western) PMID:28178526; 2 more
- Zbed4: (TS28, northern) PMID:21850176
- Actl6b (actin-like 6B): (TS20, immunohistochemistry) PMID:12368262; (TS28, western) PMID:12368262; 2 more
- Ttc9: (TS26, western) PMID:22917536
- Mbd5: (TS28, knock-in reporter) PMID:25001218; (TS23, RT-PCR) PMID:25001218; 3 more
- Ppil4: (TS27, RT-PCR) PMID:16033648; (TS21, RT-PCR) PMID:16033648
- Bc1: (TS28, northern) PMID:8904788
- Cd96: (TS23, RNA in situ) PMID:21267068
- Cse1l (chromosome segregation 1 like): (TS28, northern) PMID:11564884
- Srek1ip1: (TS27, RT-PCR) PMID:16033648; (TS21, RT-PCR) PMID:16033648
- Abhd1: (TS28, RT-PCR) PMID:11922611
- Clip3: (TS19, RNA in situ) PMID:23482493
- Slc7a8: (TS28, knock-in reporter); (TS28, RT-PCR); 1 more
- Sfrp5: (TS26, RNA in situ) PMID:24952961; (TS28, RNA in situ) PMID:24952961; 1 more
- Prrt2: (TS28, western) PMID:27052163
- Sms: (TS28, northern) PMID:9467015
- Myb (Myb proto-oncogene, transcription factor): (TS28, RNA in situ) PMID:24952961; (TS19, RNA in situ) PMID:24952961; 3 more
- Maml1: (TS28, RNA in situ) PMID:24952961; (TS24, RNA in situ) PMID:24952961; 5 more
- Wscd1: (TS23, RNA in situ) PMID:21267068
- Dcp2: (TS22, western) PMID:21070968; (TS24, western) PMID:21070968; 2 more
- Gprc5c (G protein-coupled receptor, family C, group 5, member C): (TS28, northern) PMID:15677768
- Vti1a: (TS26, western) PMID:21262811
- Primpol: (TS28, knock-in reporter) PMID:24194600
- Gabrg1: (TS26, RNA in situ) PMID:24952961; (TS21, RNA in situ) PMID:24952961; 3 more
- Nkx2-2: (TS28, RNase protection) PMID:1346742; (TS21, western) PMID:34046991; 10 more
- Fus: (TS22, RNA in situ) PMID:15582152; (TS23, western) PMID:28453628; 8 more
- Gab1: (TS28, northern) PMID:8906793; (TS28, western) PMID:30154213
- Lhb: (TS28, RT-PCR)
- Mir7-2: (TS19, northern) PMID:29887379; (TS24, northern) PMID:29887379; 6 more
- Fgd1: (TS28, RT-PCR); (TS28, northern) PMID:10721717
- Slc4a7: (TS28, western) PMID:31001720
- Tra2b: (TS21, RT-PCR) PMID:16033648; (TS27, immunohistochemistry) PMID:23818142; 4 more
- Ctrl: (TS28, RT-PCR) PMID:15537664
- Htra1: (TS20, immunohistochemistry) PMID:15557215; (TS27, immunohistochemistry) PMID:15557215; 1 more
- Spata32: (TS28, RT-PCR) PMID:18621766
- Zfp663: (TS23, RNA in situ) PMID:21267068
- Mitf: (TS28, RNA in situ) PMID:24952961; (TS28, RT-PCR); 3 more
- Akt3: (TS27, western) PMID:16287854; (TS26, western) PMID:20665729; 5 more
- Bad: (TS28, RT-PCR)
- Rbm18: (TS27, RT-PCR) PMID:16033648; (TS21, RT-PCR) PMID:16033648
- Sall2 (spalt like transcription factor 2): (TS28, northern) PMID:10602995
- Krtap11-1: (TS17, RNA in situ) PMID:12466854
- Pold2 (polymerase (DNA directed), delta 2, regulatory subunit): (TS28, knock-in reporter) PMID:24194600
- Polr2a: (TS27, RT-PCR) PMID:16309881; (TS22, western) PMID:31440507
- Ccl9: (TS28, RT-PCR)
- Kbtbd11: (TS23, RNA in situ) PMID:21267068
- Pcdh12: (TS28, RNA in situ) PMID:24952961; (TS21, RNA in situ) PMID:24952961; 2 more
- Angptl2: (TS19, RNA in situ) PMID:24952961; (TS21, RNA in situ) PMID:24952961; 3 more
- Rad21: (TS28, RT-PCR); (TS25, western) PMID:22415368; 2 more
- Dpf1: (TS21, northern) PMID:10602997; (TS22, northern) PMID:10602997; 4 more
- Srr (serine racemase): (TS27, western) PMID:18191108; (TS26, western) PMID:18191108; 1 more
- Elovl2: (TS23, RNA in situ) PMID:21267068
- Cavin3: (TS28, knock-in reporter) PMID:24194600
- Arf3: (TS21, western) PMID:38227057; (TS28, western) PMID:38227057; 1 more
- Gprin2: (TS26, RT-PCR) PMID:39032541
- Snrpb: (TS27, western) PMID:16236758; (TS28, western) PMID:16236758; 1 more
- Vstm5: (TS27, RT-PCR) PMID:27683913; (TS18, RT-PCR) PMID:27683913; 2 more
- St3gal4: (TS22, northern) PMID:9184827; (TS28, northern) PMID:9184827; 2 more
- Rps5: (TS17, RNA in situ) PMID:12466854; (TS28, RT-PCR) PMID:12466854
- Samd10: (TS23, RNA in situ) PMID:21267068
- Mtnr1a: (TS28, RT-PCR)
- Prkcd: (TS24, RNA in situ) PMID:24952961; (TS28, western) PMID:10882525; 11 more
- Slc7a6os: (TS28, RT-PCR) PMID:15537664
- Mdga1: (TS28, RNA in situ) PMID:24952961; (TS28, knock-in reporter) PMID:21104742; 6 more
- Thoc5: (TS27, western) PMID:38331934; (TS28, western) PMID:38331934; 2 more
- Fap: (TS23, RNA in situ) PMID:21267068
- Slc9a4: (TS28, knock-in reporter) PMID:24194600
- Ppfia3: (TS20, western) PMID:21618221; (TS22, western) PMID:21618221; 5 more
- Pacs1: (TS23, RNA in situ) PMID:21267068
- Crtac1: (TS19, RNA in situ) PMID:24952961; (TS24, RNA in situ) PMID:24952961; 3 more
- Esr1 (estrogen receptor 1 (alpha)): (TS28, RNA in situ) PMID:24952961; (TS28, RT-PCR); 4 more
- Mir34c: (TS28, RT-PCR) PMID:24982181
- Clcf1: (TS25, RT-PCR) PMID:12090754; (TS26, RT-PCR) PMID:15683542; 1 more
- Phactr3 (phosphatase and actin regulator 3): (TS28, RT-PCR) PMID:16974080; (TS28, RNA in situ) PMID:22766235; 4 more
- Mapt: (TS28, RNA in situ) PMID:24952961; (TS23, immunohistochemistry) PMID:28414797; 10 more
- Parp6: (TS23, RNA in situ) PMID:21267068
- Srrt: (TS28, RT-PCR) PMID:18086880; (TS28, northern) PMID:18086880
- Maged1: (TS26, RNA in situ) PMID:24952961; (TS24, RT-PCR) PMID:12204258; 18 more
- Msx1: (TS28, RNA in situ) PMID:24952961; (TS22, RNA in situ) PMID:1685989; 18 more
- Ocrl (OCRL, inositol polyphosphate-5-phosphatase): (TS28, western) PMID:9593760; (TS28, RT-PCR) PMID:9593760; 2 more
- Mcur1: (TS21, western) PMID:30158529; (TS28, western) PMID:30158529; 1 more
- Nr2f6: (TS28, RNA in situ) PMID:24952961; (TS24, RNA in situ) PMID:24952961; 3 more
- Sc5d: (TS23, RNA in situ) PMID:21267068
- Mir503hg: (TS17, RT-PCR) PMID:36929003; (TS19, RT-PCR) PMID:36929003; 2 more
- Marcks: (TS28, northern) PMID:8922669; (TS28, western) PMID:12888215
- Mir410: (TS21, northern) PMID:16566924; (TS19, RNA in situ) PMID:16566924; 5 more
- Lmo3: (TS27, northern) PMID:1507224; (TS21, RNA in situ) PMID:24952961; 6 more
- Dicer1: (TS23, RT-PCR) PMID:37679839; (TS28, knock-in reporter) PMID:24194600; 3 more
- Wdr46: (TS28, RT-PCR) PMID:15112104
- Suco: (TS28, northern) PMID:20440000
- Ift70a2: (TS28, knock-in reporter) PMID:24194600
- Rps18: (TS28, RT-PCR) PMID:15112104
- Sipa1l2: (TS28, RNA in situ) PMID:24952961; (TS26, RNA in situ) PMID:24952961; 3 more
- Hectd4: (TS22, RT-PCR) PMID:20168089; (TS23, RNA in situ) PMID:21267068
- Spmip6: (TS28, RT-PCR) PMID:19213785
- Trmt2a: (TS20, RT-PCR) PMID:14614146; (TS21, RT-PCR) PMID:16033648; 5 more
- Mlxipl: (TS26, RNA in situ) PMID:24952961; (TS28, RNA in situ) PMID:24952961; 3 more
- Gm12999: (TS28, RT-PCR) PMID:29716997
- Yes1 (YES proto-oncogene 1, Src family tyrosine kinase): (TS28, northern) PMID:8570184; (TS17, immunohistochemistry)
- Dusp4: (TS23, RNA in situ) PMID:21267068
- Prlr (prolactin receptor): (TS25, RT-PCR) PMID:8766947; (TS28, RT-PCR); 7 more
- Zfy1 (zinc finger protein 1, Y-linked): (TS28, RT-PCR) PMID:20543856
- U2surp (U2 snRNP-associated SURP domain containing): (TS27, RT-PCR) PMID:16033648; (TS21, RT-PCR) PMID:16033648
- Zic4: (TS17, RNA in situ) PMID:15895369; (TS26, RNase protection) PMID:8682319; 9 more
- Atxn2: (TS28, northern) PMID:9668173; (TS28, immunohistochemistry) PMID:9668173; 2 more
- Tmem161b: (TS24, RT-PCR) PMID:25209608; (TS28, knock-in reporter) PMID:24194600
- P4ha1: (TS27, RT-PCR) PMID:41999892; (TS28, RT-PCR) PMID:41999892
- Cyb561: (TS28, knock-in reporter) PMID:24194600; (TS28, northern) PMID:9778036
- Tor1b: (TS28, northern) PMID:16458269; (TS27, northern) PMID:16458269; 9 more
- Rxrg: (TS24, RNA in situ) PMID:24952961; (TS28, RNA in situ) PMID:24952961; 4 more
- Gabarapl2: (TS28, knock-in reporter) PMID:24194600
- Rpusd2: (TS28, knock-in reporter) PMID:24194600
- Psmc5: (TS28, northern) PMID:8598193; (TS28, northern) PMID:9173976
- Hdhd5 (haloacid dehalogenase like hydrolase domain containing 5): (TS23, RT-PCR) PMID:37679839
- Lrfn5: (TS23, RNA in situ) PMID:21267068; (TS28, northern) PMID:16828986
- Rbbp4: (TS28, RNase protection) PMID:7503932; (TS22, western) PMID:12376095
- Smim32: (TS21, RNA in situ) PMID:24952961; (TS28, RNA in situ) PMID:24952961; 2 more
- Nmur1: (TS28, knock-in reporter) PMID:24194600
- Map2k6: (TS28, RT-PCR)
- Acin1: (TS27, RT-PCR) PMID:16033648; (TS21, RT-PCR) PMID:16033648
- Prodh: (TS28, knock-in reporter) PMID:24194600; (TS28, RT-PCR) PMID:14614146; 6 more
- Zfp275: (TS27, RT-PCR) PMID:15908953; (TS28, RT-PCR) PMID:8828036
- Mars2: (TS28, knock-in reporter) PMID:24194600
- Psen2: (TS28, RNA in situ) PMID:24952961
- Reep1: (TS28, western) PMID:24051375; (TS23, RNA in situ) PMID:21267068
- Rps27l: (TS21, RNA in situ) PMID:14651920; (TS27, RNA in situ) PMID:14651920; 1 more
- Hcrtr1: (TS19, RNA in situ) PMID:24952961; (TS26, RNA in situ) PMID:24952961; 5 more
- Ralgds: (TS23, RNA in situ) PMID:21267068
- Pfn2: (TS23, RNA in situ) PMID:21267068; (TS28, western) PMID:11274401; 1 more
- Ssb (small RNA binding exonuclease protection factor La): (TS21, RT-PCR) PMID:16033648; (TS28, northern) PMID:16449655; 1 more
- Tmem208: (TS28, RT-PCR) PMID:15537664
- Pld2: (TS28, northern) PMID:9307024
- Scarb1: (TS24, RNA in situ) PMID:24952961; (TS28, RT-PCR) PMID:15265030; 5 more
- Itpr2: (TS24, RT-PCR) PMID:11860456; (TS21, RT-PCR) PMID:11860456; 3 more
- Pcdhb7: (TS20, RT-PCR) PMID:18279309; (TS27, RT-PCR) PMID:18279309; 5 more
- Hdac11: (TS28, RT-PCR) PMID:28028172
- Fth1: (TS28, knock-in reporter) PMID:24194600
- Hoxc5: (TS21, RNA in situ) PMID:24952961; (TS19, RNA in situ) PMID:24952961; 3 more
- Rtl8a: (TS23, RNA in situ) PMID:21267068
- H2ax: (TS26, western) PMID:38331934; (TS22, western) PMID:38331934
- Erc2: (TS23, RNA in situ) PMID:21267068
- Acat1 (acetyl-Coenzyme A acetyltransferase 1): (TS22, RT-PCR) PMID:25602705; (TS23, RT-PCR) PMID:7510589; 3 more
- Bmpr2 (bone morphogenetic protein receptor type 2): (TS26, RNA in situ) PMID:24952961; (TS24, RNA in situ) PMID:24952961; 5 more
- Eif1a: (TS28, northern) PMID:9753744
- Pfkm: (TS28, northern) PMID:15020257
- Slco1c1: (TS22, RNA in situ) PMID:15582152; (TS23, RT-PCR) PMID:21910767; 1 more
- Ckb: (TS26, RT-PCR) PMID:10417818; (TS22, RNA in situ) PMID:10417818
- Rcan1: (TS28, knock-in reporter) PMID:12515860; (TS28, northern) PMID:11231093; 6 more
- Olfm1: (TS26, RT-PCR) PMID:21228389; (TS28, RT-PCR) PMID:21228389; 3 more
- Dnah2: (TS19, RNA in situ) PMID:24952961; (TS21, RNA in situ) PMID:24952961; 3 more
- Cntnap4: (TS24, RNA in situ) PMID:24952961; (TS28, RNA in situ) PMID:24952961; 3 more
- Hsph1: (TS19, western) PMID:9431456; (TS28, RT-PCR); 1 more
- Hnrnph2 (heterogeneous nuclear ribonucleoprotein H2): (TS27, RT-PCR) PMID:16033648; (TS21, RT-PCR) PMID:16033648; 2 more
- Gria3: (TS21, RNA in situ) PMID:24952961; (TS19, RNA in situ) PMID:24952961; 5 more
- Abcd3: (TS28, northern) PMID:10504404; (TS27, northern) PMID:10504404; 1 more
- Nalf1: (TS23, RNA in situ) PMID:21267068
- Mrps7: (TS28, RT-PCR) PMID:32987154
- Ptprs (protein tyrosine phosphatase receptor type S): (TS28, knock-in reporter) PMID:24194600; (TS23, RNA in situ) PMID:21267068
- Rtraf: (TS28, knock-in reporter) PMID:24194600
- Fzd2: (TS26, northern) PMID:10903145; (TS24, RNA in situ) PMID:24952961; 10 more
- Serpinh1: (TS22, RNA in situ) PMID:15582152; (TS24, RNA in situ) PMID:15582152
- Kcnj14: (TS28, knock-in reporter) PMID:24194600
- Col24a1: (TS24, RNA in situ) PMID:24952961; (TS21, RNA in situ) PMID:24952961; 2 more
- Mapk8ip3: (TS28, northern) PMID:10629060; (TS28, western) PMID:10629060; 9 more
- Tspan18 (tetraspanin 18): (TS28, knock-in reporter) PMID:24194600
- Tns1: (TS28, northern) PMID:9087448; (TS28, western) PMID:9087448
- F2rl2: (TS23, RNA in situ) PMID:15457341
- Ifnk: (TS28, knock-in reporter) PMID:24194600
- Ankk1: (TS27, western) PMID:27166167; (TS27, RT-PCR) PMID:27166167; 14 more
- Igfbp6: (TS26, RNA in situ) PMID:24952961; (TS28, northern) PMID:7529732; 2 more
- Anxa5: (TS28, RT-PCR)
- Slc12a4: (TS28, RT-PCR) PMID:15537664
- Thumpd3: (TS21, RT-PCR) PMID:16033648; (TS27, RT-PCR) PMID:16033648
- Pcdhga12: (TS28, northern) PMID:15964765; (TS28, northern) PMID:10403819; 12 more
- Arhgap23: (TS28, knock-in reporter) PMID:24194600
- Cnot7: (TS23, RNA in situ) PMID:21267068; (TS21, western) PMID:21741365; 4 more
- F11r: (TS28, RT-PCR) PMID:16914739
- Hcn3: (TS23, RT-PCR) PMID:34429357; (TS28, RT-PCR) PMID:34429357; 4 more
- Pknox2: (TS24, RNA in situ) PMID:24952961; (TS17, RNA in situ) PMID:12412021; 5 more
- Vmn1r26 (vomeronasal 1 receptor 26): (TS21, RT-PCR) PMID:16033648; (TS27, RT-PCR) PMID:16033648
- Spred2: (TS19, knock-in reporter) PMID:20882678
- Prkca: (TS28, RT-PCR); (TS28, RT-PCR) PMID:10882525; 5 more
- Tacr3 (tachykinin receptor 3): (TS28, RNA in situ) PMID:24952961; (TS26, RNA in situ) PMID:24952961; 4 more
- Ankrd6: (TS23, RNA in situ) PMID:12203740; (TS20, RNA in situ) PMID:12203740; 1 more
- Cdk9 (cyclin dependent kinase 9): (TS28, northern) PMID:9766517; (TS28, western) PMID:9766517; 1 more
- Dsp: (TS26, RNA in situ) PMID:24952961; (TS21, RNA in situ) PMID:24952961; 3 more
- Gorab: (TS22, RNA in situ) PMID:15582152; (TS24, RNA in situ) PMID:15582152
- Mrpl24 (mitochondrial ribosomal protein L24): (TS28, RT-PCR) PMID:32987154
- Sncg: (TS21, northern) PMID:9801372; (TS26, RNA in situ) PMID:24952961; 5 more
- Shisa9: (TS28, RT-PCR) PMID:20185686; (TS28, northern) PMID:20185686
- Fam151b: (TS28, knock-in reporter) PMID:24194600
- Ago4: (TS21, RT-PCR) PMID:16033648
- Duxbl1: (TS28, RT-PCR) PMID:17911620; (TS21, RNA in situ) PMID:24952961; 5 more
- Myog: (TS22, RT-PCR) PMID:30622218
- Kifc3: (TS28, knock-in reporter) PMID:24194600
- Plekhg1: (TS26, RNA in situ) PMID:24952961; (TS21, RNA in situ) PMID:24952961; 3 more
- Iqsec2: (TS27, RT-PCR) PMID:30674481
- Kdm6b: (TS21, RT-PCR) PMID:23103168; (TS26, RT-PCR) PMID:23103168
- Tmem64: (TS28, RT-PCR) PMID:17540781
- Zmym3: (TS28, northern) PMID:10662551; (TS23, RNA in situ) PMID:21267068; 1 more
- Ovol1: (TS28, knock-in reporter) PMID:24194600
- Tead4 (TEA domain family member 4): (TS28, RT-PCR) PMID:17913785; (TS28, northern) PMID:8920920
- Cacna2d2: (TS28, northern) PMID:15331424; (TS28, RT-PCR) PMID:15331424
- Gipc1: (TS27, northern) PMID:10318831; (TS26, northern) PMID:10318831; 1 more
- D11Pas70: (TS28, RT-PCR) PMID:12383505
- Miga1: (TS28, knock-in reporter) PMID:24194600
- Myg1: (TS28, RT-PCR) PMID:19014353
- Olig1: (TS24, RNA in situ) PMID:24952961; (TS28, RT-PCR) PMID:15939374; 10 more
- Pibf1: (TS28, knock-in reporter) PMID:24194600
- A330076H08Rik: (TS24, RNA in situ) PMID:15582152; (TS22, RNA in situ) PMID:15582152
- Ppp2cb: (TS28, knock-in reporter) PMID:24194600
- Ace2: (TS24, western) PMID:22289845; (TS20, immunohistochemistry) PMID:22289845; 12 more
- Myrip: (TS28, RT-PCR) PMID:12221080
- Il1rapl2: (TS28, RNA in situ) PMID:11587848
- Ret (ret proto-oncogene): (TS28, northern) PMID:8306871; (TS28, northern) PMID:10068631; 9 more
- Foxj1: (TS24, RNA in situ) PMID:24952961; (TS28, RNA in situ) PMID:24952961; 11 more
- Slc5a1: (TS28, RNA in situ) PMID:24952961; (TS26, RNA in situ) PMID:24952961
- Pdzk1: (TS27, RT-PCR) PMID:17567914
- Snap25 (synaptosomal-associated protein 25): (TS26, western) PMID:8738414; (TS26, western) PMID:12897243; 8 more
- Ndufb8: (TS28, western) PMID:26004228
- Drgx: (TS26, RT-PCR) PMID:19598127
- Fgf3: (TS28, knock-in reporter) PMID:24194600; (TS19, RNA in situ) PMID:24952961; 4 more
- Mmp2: (TS28, northern) PMID:1373140
- Mturn: (TS22, RNA in situ) PMID:24095902
- Ezh2: (TS28, RT-PCR) PMID:40923763; (TS28, RT-PCR) PMID:9584197; 7 more
- Vsx1 (visual system homeobox 1): (TS28, northern) PMID:11731243; (TS27, RT-PCR) PMID:11731243; 3 more
- Mir344c: (TS28, RT-PCR) PMID:27034842; (TS19, RNA in situ) PMID:27034842; 9 more
- Caskin2: (TS28, knock-in reporter) PMID:24194600
- H2az1: (TS25, RNA in situ) PMID:14651920; (TS27, RNA in situ) PMID:14651920; 1 more
- Nav1: (TS28, western) PMID:15797708; (TS22, northern) PMID:15797708; 8 more
- Drd3: (TS28, RT-PCR); (TS28, RNA in situ) PMID:24952961
- Vps39: (TS28, western) PMID:20961651; (TS28, knock-in reporter) PMID:24194600; 1 more
- Trac: (TS28, RT-PCR)
- Siah2: (TS28, northern) PMID:8404535
- Tyrobp: (TS28, northern) PMID:18404378; (TS26, northern) PMID:18404378; 3 more
- Mterf4: (TS21, RNA in situ) PMID:22214595; (TS26, RT-PCR) PMID:22214595; 2 more
- Mrps21 (mitochondrial ribosomal protein S21): (TS28, RT-PCR) PMID:32987154
- Crhr2: (TS24, RNA in situ) PMID:24952961; (TS28, RNA in situ) PMID:24952961; 6 more
- Pdyn: (TS24, RT-PCR) PMID:10657497; (TS28, RT-PCR) PMID:24855103; 6 more
- Xrcc1: (TS28, RT-PCR)
- Irx2: (TS28, RNA in situ) PMID:24952961; (TS19, RNA in situ) PMID:24952961; 4 more
- Gamt: (TS25, RT-PCR) PMID:34702858; (TS18, RT-PCR) PMID:34702858; 4 more
- Sucla2: (TS20, knock-in reporter) PMID:24271779
- Mapkapk3: (TS18, RT-PCR) PMID:25681390
- Gpsm2: (TS28, western) PMID:12571286; (TS28, northern) PMID:12571286
- Mgat3: (TS28, northern) PMID:11986323
- Sdk2: (TS25, northern) PMID:15213259
- Sall3: (TS20, RNA in situ) PMID:11231076
- Ppp1r16b: (TS28, northern) PMID:12638124
- Acsf2: (TS28, knock-in reporter) PMID:24194600
- Fhl2: (TS28, northern) PMID:10906474; (TS19, knock-in reporter) PMID:20013826; 1 more
- Cdk11b: (TS28, northern) PMID:2069872
- Folr1: (TS24, RNase protection) PMID:9973545; (TS26, RNase protection) PMID:9973545
- Ptpn13: (TS28, northern) PMID:7832766; (TS24, RNA in situ) PMID:8749712; 3 more
- Slc22a4: (TS28, western) PMID:11010964; (TS28, RT-PCR) PMID:11010964
- Nf1: (TS28, western) PMID:28934393; (TS28, western) PMID:7568895; 12 more
- Kcnk2 (potassium channel, subfamily K, member 2): (TS19, RNA in situ) PMID:24952961; (TS28, RNA in situ) PMID:24952961; 3 more
- Ttc36: (TS28, RT-PCR) PMID:27826126
- Tac4: (TS28, RT-PCR) PMID:12383518
- Ndufa7: (TS28, RT-PCR) PMID:15112104
- Fam107a: (TS24, immunohistochemistry) PMID:20298674; (TS21, immunohistochemistry) PMID:20298674; 1 more
- Slc9b2: (TS28, knock-in reporter) PMID:24194600
- Mapkapk5: (TS20, RNA in situ) PMID:16973613; (TS24, RNA in situ) PMID:16973613; 2 more
- Smoc2: (TS28, RNA in situ) PMID:24952961; (TS28, knock-in reporter) PMID:24194600; 5 more
- Arhgef18: (TS21, northern) PMID:12799088; (TS28, northern) PMID:12799088; 1 more
- Htr2a: (TS24, RNA in situ) PMID:24952961; (TS28, RNA in situ) PMID:24952961; 5 more
- Ncam2: (TS17, RNA in situ) PMID:12466854; (TS28, RT-PCR) PMID:12466854; 1 more
- P3h3: (TS28, northern) PMID:19652424; (TS28, RT-PCR) PMID:19652424; 1 more
- Slk: (TS28, northern) PMID:8346215; (TS28, northern) PMID:9808774; 3 more
- Gtf3c1: (TS19, RNA in situ) PMID:24952961; (TS21, RNA in situ) PMID:24952961; 3 more
- Mir325: (TS26, knock-in reporter) PMID:22570807
- Cntn5: (TS28, western) PMID:28346043; (TS28, RT-PCR) PMID:28346043; 4 more
- Tgm2: (TS28, RT-PCR) PMID:15857675
- Slc5a7: (TS27, RT-PCR) PMID:15885806; (TS27, western) PMID:15885806; 7 more
- Jph2: (TS28, northern) PMID:10949023
- Rps28 (ribosomal protein S28): (TS28, RT-PCR) PMID:15112104
- Synj2: (TS28, northern) PMID:9442075; (TS21, RT-PCR) PMID:16033648; 4 more
- Stard10: (TS28, knock-in reporter) PMID:24194600
- Abcg1: (TS23, RNA in situ) PMID:21267068; (TS28, RT-PCR) PMID:12466854; 4 more
- Ppard: (TS26, RNA in situ) PMID:24952961; (TS28, RNA in situ) PMID:24952961; 3 more
- Srgap1 (SLIT-ROBO Rho GTPase activating protein 1): (TS28, northern) PMID:11672528
- Zfp763 (zinc finger protein 763): (TS23, RNA in situ) PMID:21267068
- Igf2os: (TS26, northern) PMID:8398118
- Ldha: (TS24, northern) PMID:11331305
- Gart: (TS17, RNA in situ) PMID:12466854; (TS28, RT-PCR) PMID:12466854
- Myl4: (TS28, RT-PCR)
- Gdap9: (TS28, RT-PCR) PMID:10217254; (TS24, RT-PCR) PMID:10217254; 1 more
- Oga: (TS23, western) PMID:33610549; (TS23, RT-PCR) PMID:33610549; 3 more
- Nt5c3: (TS28, northern) PMID:11180800
- Sox4os: (TS28, RT-PCR) PMID:26802803; (TS23, RT-PCR) PMID:26802803; 4 more
- Dkk1: (TS23, RNA in situ) PMID:21267068; (TS21, RNA in situ) PMID:24952961; 8 more
- Kcna6: (TS27, northern) PMID:1383027; (TS28, northern) PMID:1383027
- Prickle1: (TS24, RT-PCR) PMID:17868671; (TS17, RT-PCR) PMID:17868671; 6 more
- Fbn2: (TS28, RT-PCR) PMID:11285249
- Prdm14: (TS28, RT-PCR) PMID:19043588
- Tgfb3: (TS26, RNA in situ) PMID:24952961; (TS21, RNA in situ) PMID:24952961; 8 more
- Nron: (TS28, northern) PMID:16141075
- Creld2: (TS28, knock-in reporter) PMID:24194600
- Slc11a1: (TS28, RT-PCR)
- Cxcr3: (TS28, knock-in reporter); (TS28, RT-PCR)
- Ubxn8: (TS28, northern) PMID:9931425
- Siae: (TS28, northern) PMID:8662838
- Surf1: (TS28, western) PMID:12566387
- Gcg: (TS26, RNA in situ) PMID:24952961; (TS28, RNA in situ) PMID:24952961
- Csf3: (TS28, RT-PCR) PMID:8138038; (TS24, RT-PCR) PMID:18371196; 6 more
- Strbp: (TS21, RT-PCR) PMID:16033648; (TS23, RNA in situ) PMID:21267068; 1 more
- Dag1: (TS25, RT-PCR) PMID:24256719; (TS28, western) PMID:17456771; 3 more
- Mlh1: (TS28, knock-in reporter) PMID:24194600
- Cx3cr1: (TS21, immunohistochemistry) PMID:35609421; (TS27, knock-in reporter) PMID:29973370; 11 more
- Timm10b: (TS28, knock-in reporter) PMID:24194600
- Nap1l1: (TS28, RT-PCR) PMID:24648372
- Srpk2: (TS23, RNA in situ) PMID:21267068; (TS21, RNA in situ) PMID:24952961; 4 more
- Eldr: (TS28, knock-in reporter) PMID:26034286
- Scnn1b: (TS28, knock-in reporter) PMID:24194600
- Unc93b1: (TS23, RT-PCR) PMID:34589086; (TS22, RT-PCR) PMID:34589086; 9 more
- Col6a2: (TS21, RT-PCR) PMID:8806434; (TS28, RT-PCR) PMID:12466854; 3 more
- Tm4sf4: (TS28, knock-in reporter) PMID:24194600
- Ldoc1: (TS28, RT-PCR) PMID:15716091
- Col12a1: (TS26, RNA in situ) PMID:24952961; (TS21, RNA in situ) PMID:24952961; 3 more
- Apof (apolipoprotein F): (TS28, knock-in reporter) PMID:24194600
- Fabp7: (TS17, immunohistochemistry) PMID:18366138; (TS28, northern) PMID:7956838; 6 more
- C8b: (TS28, knock-in reporter) PMID:24194600
- Ly96: (TS28, northern) PMID:10891475; (TS20, immunohistochemistry) PMID:10891475
- Sfxn1: (TS28, knock-in reporter) PMID:24194600
- Retnlb: (TS28, northern) PMID:11209052
- Zfp106: (TS28, RT-PCR) PMID:26604141; (TS28, northern) PMID:9507006; 4 more
- Itga6: (TS28, RT-PCR); (TS17, immunohistochemistry) PMID:7583004
- Prkcb: (TS21, RNA in situ) PMID:24952961; (TS19, RNA in situ) PMID:24952961; 6 more
- Adora2b: (TS28, knock-in reporter) PMID:28238550; (TS28, knock-in reporter) PMID:24194600; 1 more
- Tjp1: (TS20, immunohistochemistry) PMID:11331305; (TS21, immunohistochemistry) PMID:8201022; 3 more
- Dbnl: (TS28, northern) PMID:10637315; (TS28, western) PMID:10637315
- Lmcd1: (TS24, RNA in situ) PMID:24952961; (TS21, RNA in situ) PMID:24952961; 3 more
- Dmac2l: (TS28, knock-in reporter) PMID:24194600
- Mir219a-1: (TS28, RT-PCR) PMID:17597072
- Prelp: (TS28, knock-in reporter) PMID:24194600
- P3h4: (TS27, western) PMID:23959653
- Mir329: (TS27, RT-PCR) PMID:19264764
- Idh2: (TS28, knock-in reporter) PMID:24194600; (TS21, western) PMID:25218477; 8 more
- Pdha1: (TS22, western) PMID:39747033; (TS22, RT-PCR) PMID:39747033; 4 more
- Mirlet7a-1 (microRNA let7a-1): (TS23, northern) PMID:15845075
- Tpte: (TS17, RNA in situ) PMID:12466854
- Rab43: (TS28, knock-in reporter) PMID:24194600
- Pdk1: (TS28, RT-PCR) PMID:31202927
- Tec: (TS24, RNase protection) PMID:10343129
- Skida1: (TS28, knock-in reporter) PMID:24194600
- Mtnr1b (melatonin receptor 1B): (TS28, knock-in reporter) PMID:24194600
- Cd320: (TS28, RT-PCR) PMID:23430977; (TS28, RT-PCR) PMID:15112104
- Cyc1: (TS26, RNA in situ) PMID:24952961; (TS19, RNA in situ) PMID:24952961; 3 more
- Ppfibp2: (TS28, RT-PCR) PMID:9199242; (TS28, northern) PMID:9199242
- Hirip3: (TS28, knock-in reporter) PMID:24194600
- Emc9: (TS28, RT-PCR) PMID:11345588
- Lmo2: (TS27, northern) PMID:1507224; (TS17, RNA in situ) PMID:24146773; 7 more
- Abcb9: (TS23, RNA in situ) PMID:21267068
- Bcl2l1 (BCL2-like 1): (TS23, nuclease S1) PMID:7607090; (TS23, RT-PCR) PMID:8952545; 17 more
- Ccn2: (TS24, immunohistochemistry) PMID:18481203; (TS24, RNA in situ) PMID:24952961; 9 more
- Fzd3: (TS19, RNA in situ) PMID:24952961; (TS20, RNA in situ) PMID:17582687; 10 more
- Lmbrd1: (TS18, RT-PCR) PMID:34702858; (TS28, RT-PCR) PMID:34702858; 4 more
- Sult2a1: (TS28, RT-PCR) PMID:12639899
- Pask: (TS28, northern) PMID:11688972; (TS21, northern) PMID:11688972; 1 more
- Fos: (TS26, RT-PCR) PMID:20926767; (TS28, RT-PCR) PMID:21248291; 4 more
- Nts: (TS19, RNA in situ) PMID:24952961; (TS21, RNA in situ) PMID:24952961; 5 more
- H4c14 (H4 clustered histone 14): (TS27, RT-PCR) PMID:21605641; (TS28, RT-PCR) PMID:21605641
- Csrnp3: (TS20, western) PMID:18291095; (TS21, western) PMID:18291095; 18 more
- Mlph: (TS28, RT-PCR) PMID:12221080; (TS28, northern) PMID:11504925
- Flnb: (TS27, western) PMID:28175289
- Nrbp2: (TS28, knock-in reporter) PMID:24194600
- Dnajb8: (TS28, RT-PCR) PMID:15953540
- St6gal2: (TS28, northern) PMID:12966079; (TS28, RT-PCR) PMID:12966079
- Eaf2: (TS28, northern) PMID:14517999; (TS23, RNA in situ) PMID:14517999; 2 more
- Mir23a: (TS22, northern) PMID:15845075; (TS20, northern) PMID:15845075; 5 more
- Cldn1: (TS26, immunohistochemistry) PMID:11331305; (TS20, immunohistochemistry) PMID:11331305
- Slc29a1: (TS28, northern) PMID:11027664; (TS28, RT-PCR) PMID:11027664
- Gpr142: (TS28, RNA in situ) PMID:16378626; (TS28, RT-PCR) PMID:16378626; 1 more
- Cdh5: (TS26, RT-PCR) PMID:18483404; (TS28, RNA in situ) PMID:24952961; 7 more
- Perp: (TS28, RNA in situ) PMID:24952961; (TS21, RNA in situ) PMID:24952961; 3 more
- Ppp1r35: (TS28, knock-in reporter) PMID:24194600
- Alg10: (TS28, knock-in reporter) PMID:24194600
- Slc25a37: (TS28, northern) PMID:16511496
- Mpp2: (TS28, knock-in reporter) PMID:24194600
- Mthfr (methylenetetrahydrofolate reductase): (TS21, RT-PCR) PMID:34702858; (TS28, RT-PCR) PMID:34702858; 4 more
- Txnrd1: (TS28, northern) PMID:15831471; (TS23, RT-PCR) PMID:19466610; 3 more
- Acat2: (TS22, RT-PCR) PMID:25602705; (TS28, knock-in reporter) PMID:24194600
- Piwil2: (TS27, RT-PCR) PMID:16033648; (TS21, RT-PCR) PMID:16033648
- Osbpl1a: (TS28, RT-PCR) PMID:12215260
- Ace (angiotensin I converting enzyme): (TS28, RT-PCR); (TS26, RNA in situ) PMID:24952961; 3 more
- Numb: (TS28, RNA in situ) PMID:24952961; (TS26, immunohistochemistry) PMID:20233719; 2 more
- Fmc1 (formation of mitochondrial complex V assembly factor 1): (TS28, knock-in reporter) PMID:24194600; (TS23, RT-PCR) PMID:37679839

Structure: brain
Identifier: EMAPA:16894
Parent terms: is a organ; part of central nervous system; part of head
Child terms with annotated genes: forebrain (9265); hindbrain (7018); midbrain (5710); brain venous system (4); brain meninges (305); brain ventricle (649); brain floor plate (10); brainstem (2765); brain ventricular layer (3784); brain marginal layer (11); brain mantle layer (42); choroid plexus (2708); brain subventricular zone (1341); midbrain-hindbrain junction (202); brain blood vessel (87); brain ependyma (126); brain gray matter (7433); brain vascular element (180); brain white matter (337); circumventricular organ (13); forebrain-midbrain boundary region (1002); brain roof plate (1935); brain ventricle and choroid plexus (2866); neuromere (282)
